# CFLAR

Organism: Homo sapiens
Source: miEAA, NPInter mature

microRNAs (62):
hsa-miR-103a-2-5p hsa-miR-107 hsa-miR-1179 hsa-miR-1193 hsa-miR-1205 hsa-miR-1264 hsa-miR-1271-3p hsa-miR-1272 hsa-miR-1276 hsa-miR-1284 hsa-miR-1321 hsa-miR-142-3p hsa-miR-15a-3p hsa-miR-15b-3p hsa-miR-16-1-3p hsa-miR-17-3p hsa-miR-182-3p hsa-miR-190a-5p hsa-miR-190b-5p hsa-miR-195-3p hsa-miR-214-3p hsa-miR-219a-5p hsa-miR-2278 hsa-miR-302a-3p hsa-miR-302b-3p
hsa-miR-302c-3p hsa-miR-302d-3p hsa-miR-302e hsa-miR-30c-1-3p hsa-miR-30c-2-3p hsa-miR-3134 hsa-miR-3155a hsa-miR-3185 hsa-miR-3192-5p hsa-miR-3199 hsa-miR-340-5p hsa-miR-34c-5p hsa-miR-372-3p hsa-miR-373-3p hsa-miR-410-3p hsa-miR-412-3p hsa-miR-424-3p hsa-miR-433-3p hsa-miR-449a hsa-miR-449b-3p hsa-miR-452-3p hsa-miR-484 hsa-miR-493-3p hsa-miR-497-3p hsa-miR-509-3-5p
hsa-miR-509-3p hsa-miR-520a-3p hsa-miR-520b-3p hsa-miR-520c-3p hsa-miR-520d-3p hsa-miR-520e-3p hsa-miR-520f-3p hsa-miR-525-3p hsa-miR-5590-3p hsa-miR-670-3p hsa-miR-761 hsa-miR-96-5p
